Transcription factor: PURB (purine rich element binding protein B)
Species: Homo sapiens
Database: ChEA3 tissue library, pancreas
Content: genes co-expressed with the factor in samples of this tissue

Co-expressed genes (300):
GTF3C4 PTPN11 FBXO11 API5 PIK3R4 CUL3 TASOR2 NCKAP1 AREL1 YME1L1 ETF1 TRIP12 YES1 NUS1 ZFP91 UBQLN1 RGMB KPNA4 PEX5 ATXN1L SGPP1 SELENOI MBTPS2 BPNT2 TNKS2
CSNK2A2 AP1G1 KLHL15 BCL2L13 XPO4 SOCS6 ANKRD18EP PPP1R15B KPNA1 RIMOC1 ITCH ATP13A3 FHIP2A FBXO30 GARS1 MTX3 YWHAG FOXJ3 DENND5B AFF4 FAM168B RBM27 ECPAS TMEM209 WDR26
GFM1 SOCS5 ARCN1 SOCS4 UHMK1 PTBP3 SERPINB8 CNTF YRDC SPIRE1 PRPF8 FEM1B EPRS1 EDEM1 MFAP3 OTUD4 TNPO1 IL6ST FAM199X SYNCRIP FAR1 SEC24A UBR3 MED1 CAMSAP2
USP38 XPOT RAPH1 KBTBD2 GPR107 ABCE1 AFG3L2 CCDC47 FYTTD1 ARK2N CSDE1 ZNF654 MAP3K2 WASHC2A PCNX1 TENT4B BLTP3B WDR35 SMIM13 PITRM1 DENND6A SEC63 OSBP TM9SF3 PHLPP2
DESI2 GTF2A1 TXNRD1 SLC25A36 BZW1 PUM2 ZBTB6 CMTR2 PDZD8 AGFG1 YTHDF3 HS2ST1 TAF13 ATMIN RRAGC ZFP28 APP LSM14A MSL2 SOCS7 FUBP3 PRDM4 CANX PTPDC1 ZNF770
TOMM20 CLTC C6orf120 ZFR PPP2CB CPEB2 MMGT1 ZNF317 CAPN7 HSPA9 PAFAH1B1 DDX1 SMCR8 NAA50 AGPAT5 USP7 FAF2 ZBTB21 DHX9 MAPK1 GZF1 TOMM70 C2orf66 TTC13 PLAA
UBP1 CCNT1 ATF6 SLC9A6 GPRASP3 FBXO45 TMED7 TWF1 RRN3 CCDC6 VPS54 INTS2 RAD23B DHX15 ZNF664 PPTC7 NRDC IARS2 LTN1 SLC31A1 TRAPPC8 UBE3C SETD7 MANEA CBFB
ASB7 SLC39A6 DDX21 CHUK BCL2L11 DNER BTBD1 RBAK SAMD8 ATAD1 FBXW11 NUDT21 POLR2B ZMPSTE24 LAMP2 IL1R1 GTF2H3 STAT3 CDV3 ZFP1 XPR1 CDC50A MARCHF7 NAA30 RNF103
SPTLC1 PSME4 AP2B1 LMAN1 C2orf69 PHF10 GNA13 CUL1 HMGCR SCAF8 TAF5L NUP58 SRXN1 ALG10B RP11-835E18.4 FAM91A1 TRAPPC10 ARL8B GTF3C3 PIK3CA ATP2A2 RNMT HIPK1 PHLDB2 CMTM4
LMBR1 CEBPZ KLHDC10 RAVER2 GSK3B BAG5 PLEKHB2 ELOCP19 ZNF304 RP11-266L9.6 SYNJ1 SPIN1 IPMK FEM1C LYSMD3 GCLM DDX3X EOGT GOLGA5 ACTR2 UNC119B SLC25A46 GOLT1B PGAP1 HNRNPK
PI4K2B BRAF PIKFYVE WDR47 BBS10 CFAP97 G3BP2 ZRANB1 LONRF3 UBE4A NUP153 MID2 PDE8A RC3H2 ZNF507 DYNLL2 ZC3H12C C5orf22 FBXO28 PAPOLA COPB1 SLC30A1 MAPK8 WASHC2C RPS6KA3
CAPRIN1 MYSM1 SLC7A1 LATS1 KLF11 VIRMA NR3C1 EFL1 IPO5 TAB2 DLG1 QSOX2 PRNP AC098614.2 SNX13 SERINC1 SMAD4 ILRUN WASL RP11-521C10.1 NR1D2 ATG2B MED13 MAP4K5 ZHX3
